GO term: protein tyrosine kinase binding
Species: Canis lupus familiaris
Database: Gene Ontology annotations
Description: Binding to protein tyrosine kinase.
Identifier: GO:1990782
Synonyms: tyrosine kinase binding
Parent terms: is a protein kinase binding
Child terms with annotated genes: receptor tyrosine kinase binding (58)
Aspect: molecular function
Evidence codes: IBA biological aspect of ancestor; IEA electronic annotation

Genes annotated directly (2):
- A0A8I3MEX4: enables, IBA; IEA
- CEACAM1 (CEA cell adhesion molecule 1): enables, IBA; IEA

Genes annotated directly: enables, IEA (21):
- ACVR1 (activin A receptor type 1)
- BANK1 (B cell scaffold protein with ankyrin repeats 1)
- BMPR2 (bone morphogenetic protein receptor type 2)
- CD247 (CD247 molecule)
- CD4 (CD4 molecule)
- CDH5 (cadherin 5)
- DSCAM (DS cell adhesion molecule)
- DUSP22 (dual specificity phosphatase 22)
- DUSP3 (dual specificity phosphatase 3)
- EPHA4 (EPH receptor A4)
- GJA1 (gap junction protein alpha 1)
- GP6 (glycoprotein VI platelet)
- GPX1 (glutathione peroxidase 1)
- HSP90AA1 (heat shock protein 90 alpha family class A member 1)
- KHDRBS1 (KH RNA binding domain containing, signal transduction associated 1)
- NEDD9 (neural precursor cell expressed, developmentally down-regulated 9)
- PHYHIP (phytanoyl-CoA 2-hydroxylase interacting protein)
- PLCG2 (phospholipase C gamma 2)
- PRR7 (proline rich 7, synaptic)
- SH2B3 (SH2B adaptor protein 3)
- TJP2 (tight junction protein 2)

Further genes annotated to more specific terms (56):
A0A8I3NGQ0, ACP4, ALKAL1, ALKAL2, ANGPT1, ANGPT2, ANGPT4, ARHGEF16, CADM4, CBL, CBLB, CBLC, CPNE3, CRKL, DAZAP2, DGKQ, DOCK4, DOK2, FIZ1, FLT3LG, FRS2, FRS3, GAB2, GAS6, GDNF,
GFRAL, GRB14, IRS1, IRS2, IRS4, LOC100683481, LOC119864770, LRP4, MST1, MYOC, NCK1, NCK2, NRTN, PCNA, PIK3R2, PITPNM3, PSPN, PTPN1, PTPN11, PTPN14, RNF41, SH2B1, SH2B2, SHC1, SHC2,
SHC3, SHC4, SOCS5, TOB1, TRADD, ZPR1
